# Amyloid nephropathy

Organism: Homo sapiens
Source: Enrichr library DisGeNET
Set type: genes associated with a disease
Resource: https://www.disgenet.org

Genes (20):
IL1RN, IGAN1, SAA@, MEFV, FCGRT, FGA, APOE, LECT2, GSN, TNFRSF1A, APCS, LYZL4, SAA1, TNF, LPAL2, SAA2, NLRP3, APOA2, TTR, LYZ
